Kinase: ICK (ciliogenesis associated kinase 1)
Species: Homo sapiens
Database: KEA3, The Kinase Library library
Content: substrates predicted from peptide-array kinase motifs

Predicted substrates (700):
JSRP1, CCDC97, SOS1, SRCIN1, SHROOM3, VCY, AKAP13, PACSIN3, CEP43, PHF12, NCF1, CAMSAP1, TRIP10, SYAP1, HAUS8, COL4A2, NAIP, KAT5, PCNX3, FAM110A, EZH2, NIPBL, CEP89, FANCG, RAD54L2,
COASY, DAB2IP, TNIK, CROCC, SPECC1, ZNF784, VIPAS39, PALM2AKAP2, HABP4, EMSY, EOMES, AGGF1, CEP135, HEATR5A, DTX1, HMGB1, PRKAG2, GON7, SRSF2, ICE2, KIAA1217, SHROOM2, ZZZ3, IRS2, UBR4,
DNMBP, DVL1, RLIM, GPRIN1, DDX49, LUZP1, GFPT2, FANCE, DOT1L, MAP7D1, DCLK1, PHLPP1, CDK13, SMTN, PDLIM2, C2CD3, NFATC4, BRF2, PPFIA3, HNRNPU, SOX5, HEPACAM, COL12A1, DGKZ, ELF1,
H1-4, FOXL2, MAP4, WDR47, CHAMP1, ERBIN, EEPD1, PRICKLE3, INTS8, PPP1R1A, CREBZF, CRYBG3, ERMP1, VIRMA, CCDC187, ARHGEF6, AFF4, EXD2, DPH1, NKX2-5, ANK1, SPTBN1, TGM1, VRK3, ARHGAP39,
SH3BP1, GNAS, TNIP1, PPP2R3A, PPP1CC, NSFL1C, HNRNPA2B1, ZFPL1, CIT, RAD9A, IFNAR2, PPP1R15A, ARHGEF18, MTX1, RPTOR, INPP5E, PAK4, FILIP1L, LEMD3, MIIP, CHRM1, ZNF219, JPT2, LMO7, FOXO1,
NCOA1, CARMIL2, MAP2K1, KATNA1, CEP170B, SHANK2, RB1, VCY1B, PPP1R1C, PPIP5K2, BAG3, AMPH, PPP1R3G, APBA1, NHSL3, CRACD, SHB, SRRM3, PCM1, TRIOBP, ENAH, SRRM2, DNPH1, GPSM3, NOCT,
CRACDL, SLC38A12, SYNM, TBX21, FKBP15, NFATC3, ZNF446, MINDY4, PLEKHM3, CBL, KCNB1, KLF3, NSD1, RBM8A, SCRIB, EMD, PPM1J, SNX16, RABGAP1L, CAMSAP2, RBBP6, EXO1, NLGN2, PCNT, PALD1,
SRSF11, HIRIP3, CEP350, MZF1, PRDM1, SLAIN2, SSH2, CDK17, FMNL1, MED12, TTN, PERM1, ZC3H12A, ARID1A, CCDC61, ACACA, DGAT1, TMEM201, HNRNPF, ZMYM3, MAP4K5, ACVR2A, TRIM2, VPS13D, ARHGEF2,
DCBLD1, BABAM1, GSE1, TGIF1, SMARCC2, EXPH5, STON2, RBM17, TSHZ2, BAP1, ADD1, RSPH3, LIN54, AKAP17A, WIPF1, PHLDB1, FBXO46, MSANTD2, PLEKHG1, MKI67, ZNF318, TNFRSF1A, PIK3C2B, SUDS3, MED12L,
EIF4ENIF1, HIVEP2, ITPKB, SETD1A, PLCH1, OIP5, YTHDC1, FOXO3, ATP2B1, FHDC1, ORAI1, SNIP1, CCDC74A, TSC22D4, IQCC, MEF2D, NIBAN2, HPS3, BRCA1, MAP3K21, LARP1, SEC24B, ZFHX3, PNPO, BLTP3B,
ZC3H4, IRF2BP2, CBFA2T3, TXNRD3, CCAR2, TNRC6A, PRR15, TTC7A, KIAA1671, KSR1, POM121, TBX18, CPEB4, MAP3K1, USP28, PPP1R35, SPATA13, ATXN2, PAN3, ATN1, CHERP, TPRN, MAST4, WDR44, BTBD10,
CLASRP, SLCO4A1, SELENON, GSS, DTX3L, LSM11, TLK1, TAF9, KMT2B, ASAP1, USP36, KANSL3, MTMR3, BAHD1, SPEG, MADD, RIPOR1, PRRT4, PPIL6, ZCCHC7, PITPNM2, ASH1L, VGF, PIANP, REM2,
TJP1, CHST14, YBX3, HELZ, DLG4, AKT1, BRAF, EPC1, MORC2, MAP3K11, SH2B2, MAP7, MSX1, PPP1R37, FGD4, PCLO, NUFIP2, RECQL5, ZNF638, CLINT1, JMJD1C, ARHGAP35, NIBAN3, SGIP1, TBC1D17,
MAPT, BRPF3, TMC8, PALLD, ITCH, METTL14, PARD3, SLC25A12, TRIO, ATXN7L2, ZNF513, SAC3D1, BOP1, IL4R, HNRNPUL1, RBM12B, BAHCC1, ITPKA, INO80E, MAGI3, CCSAP, NPHP4, SYN1, FOXO4, PRR36,
NFIX, LHX2, SGK1, USB1, SND1, SIPA1, ATOSB, GFI1, BCL7C, NCBP3, UNC45A, CXCL16, STXBP5, NUMA1, ZBED4, OCIAD1, PSD3, ZNF142, KIF24, KBTBD11, FAM178B, CAMSAP3, USP20, ZRSR2, FAF1,
ZNF576, KIAA1328, KIR3DL1, MICALL1, RNF5, TRA2A, RAPGEF1, PROB1, PLEKHA1, DNM3, SOBP, RBM12, YAP1, PKM, TPPP, THAP7, RAP1GAP2, ARFGEF3, RPL18, TAF3, GIPC1, CYS1, PTDSS2, LBR, SOX9,
CCDC9, MAP6, SIRT6, CBARP, KLF11, RNPS1, SPEN, SNX11, MAP1B, TRPC6, RPS6KA4, POLL, CASS4, RAB40C, IKZF2, SMC4, WDR4, KIF1A, TCF20, ZFP36, MAP2K2, PDE4D, MLLT6, TRRAP, ZC3H13,
DMRT3, NUP188, SLC4A1AP, PPP1CB, SHANK3, PPP1R3D, PEG10, ZFP91, VWA5A, CADPS, AR, TANC2, RASAL3, KMT2C, ARHGEF5, RPUSD1, AQP5, BPTF, DISP2, FCHO2, RLF, ZNF777, RBM15, ZNF462, TRPS1,
MYBPC2, TAF4, MAP1S, PLEKHA6, SH3KBP1, RBM47, NKTR, NCF2, CNOT12, BCOR, KLHDC4, VDR, ARHGAP9, TFAM, GAS2L1, MAP7D2, ANAPC2, PPP1R10, HIC1, WAPL, KATNIP, LCP2, MAP2, KIF19, ASAP3,
ZDHHC8, IRF2BPL, MICALL2, PPP1R18, DNM1, TBKBP1, YBX2, REV3L, WDR7, TPR, MAP1A, KIF1C, TRIM3, LARP4B, KALRN, HEYL, PTPRU, STRN4, TP53BP2, CDCA5, MED9, CSTPP1, SCAF11, PRRC2A, TANC1,
HIVEP1, SHKBP1, IFT74, AUTS2, PPP1R13L, MAST2, PHF20L1, PKP4, RITA1, RILPL2, SRRM1, CCNF, TBXA2R, EPS8L3, CASKIN1, FANCM, PHETA1, PROSER3, ANKRD34A, MYO16, DOK2, SCAP, FBRSL1, ARHGAP23, DLGAP4,
CCDC74B, SALL3, UBA6, HOXD9, NFATC1, NHSL1, PPP1R1B, KDF1, PDGFRB, IRAK1, LRCH4, NR4A3, KDM3B, PRRT3, RERE, DCP1A, PDS5A, SNPH, SOX18, SEMA6B, TAL1, SRCAP, EP300, ZNF469, MAPRE2,
PRKD2, ZBTB46, CREBBP, NEDD4L, MBIP, CTAG2, SPRY2, INO80C, FAM53C, EPS8L2, VCP, FBRS, GFPT1, NELFB, DOCK4, RIF1, UIMC1, GTF2I, SACK1H, EFHC2, GTF2F1, PHF20, MLXIPL, YJU2B, DLG5,
CEP131, MRTFA, CDCA2, CUX1, PALMD, PAGR1, PLXNB1, PLEKHA4, SYNPO2L, GATAD2A, ARHGAP17, SMARCC1, DCUN1D4, KANK3, MYLK2, NEK9, CCDC86, DVL3, SYNE4, COL14A1, RASL11A, EIF4EBP2, FARP1, WASF1, SYT17,
CLASP1, MAST3, THRAP3, NSD3, FAT2, ARRB2, PPP1CA, DROSHA, BAD, APC, TMED8, NAPRT, SRP72, CRACR2B, MPLKIP, ZFPM1, RTKN, CCDC6, ASCL2, RBM39, PLEKHG6, SLBP, XKR4, PDE3B, SETD5,
SIK1, MICAL3, KANK2, EXOC3L2, RPS7, UQCRC1, ZMYM2, PML, ICE1, ZC3HAV1, CNTLN, UBR5, REXO1, YRDC, FASN, MED1, SKI, MCM9, ACAP1, ZNF212, RC3H1, FAM169A, CENPA, DGKQ, CACNA1E,
ENOX1, HR, LMOD2, TACC2, GIGYF2, GIGYF1, LYL1, KHNYN, TEP1, ANAPC1, ROBO1, ADRB1, CDK5RAP2, TTC9, ERBB2, WDFY4, PARD3B, WIZ, ZC3H18, GLI2, ENOX2, TNRC18, SCAF1, KLF10, HEXIM2,
XIRP2, BTBD7, SYNPO, GRAMD1B, BIRC6, TRA2B, HSF1, UBASH3B, MED13, EFNB2, PPP1R13B, PHRF1, E2F7, UBAC1, E2F4, HERC2, SOX13, MAST1, SLX4, PLK4, CRTC1, LRRC1, NCOA5, DOCK5, BIN2
